GPI-linked ephrin receptor activity
Bos taurus, Gene Ontology annotations

Combining with a GPI-anchored ephrin to initiate a change in cell activity.

Identifier: GO:0005004
Synonyms: GPI-linked Eph receptor activity
Parent terms: is a ephrin receptor activity
Aspect: molecular function
Evidence codes: IEA electronic annotation

Genes annotated directly: enables, IEA (4):
EPHA8, EPHA7, EPHA4, EPHA3
